Organism: Homo sapiens
Source: Orphanet rare diseases and associated genes

Associated genes (1):
- SBF1 (SET binding factor 1): disease-causing germline mutation(s), PMID:23749797

Disease: Charcot-Marie-Tooth disease type 4B3
A form of Charcot-Marie-Tooth disease type 4 characterized by a childhood onset of slowly progressing, demyelinating or axonal sensorimotor neuropathy, focally folded myelin sheaths in nerve biopsy, reduced nerve conduction velocities (less than 38 m/s), and the typical CMT phenotype (i.e. distal muscle weakness and atrophy, sensory loss, and absence of deep tendon reflexes). In some patients microcephaly, intellectual disability, and multiple cranial neuropathies have been described.
Identifier: ORPHA:363981
Parent terms: is a Charcot-Marie-Tooth disease type 4
